Gene set: Ion channel transport
Species: Homo sapiens
Database: Enrichr library BioPlanet 2019
Set type: genes taking part in a curated pathway
Resource: https://tripod.nih.gov/bioplanet/

Genes (61):
GABRB1, ATP2A2, ATP8A2, HTR3A, HTR3E, GABRA5, GABRB3, GABRR2, ATP1A3, ATP7A, ATP1A4, GLRB, ATP2A1, GLRA1, ATP9B, ATP1A2, HTR3D, GABRA2, ATP1A1, ATP1B2, ATP11C, ATP10B, ATP8B4, ATP1B1, GABRA1,
ATP8B3, ATP2B2, ATP10D, ATP11B, ATP1B3, ATP10A, ATP8B2, ATP2C2, GABRG2, GABRA4, ATP2B4, GABRA6, GABRG3, GABRA3, FXYD2, GLRA3, ATP7B, ATP2B1, ATP2C1, HTR3C, ATP12A, GLRA2, ATP2A3, GABRR1, GABRB2,
ATP4B, ATP4A, GLRA4, ATP2B3, ATP11A, GABRR3, ATP9A, HTR3B, ATP8B1, ATP8A1, ARHGEF9
